Organism: Rattus norvegicus
Source: Rat Genome Database, Mammalian Phenotype annotations

Genes whose perturbation gives this phenotype (7):
- Ahr (aryl hydrocarbon receptor): PMID:23859880
- Anks6 (ankyrin repeat and sterile alpha motif domain containing 6): PMID:7933831
- Ctns (cystinosin, lysosomal cystine transporter): PMID:35695380
- Hsd11b2 (hydroxysteroid 11-beta dehydrogenase 2): PMID:26077568
- Mc4r (melanocortin 4 receptor): PMID:24400148
- Nr4a1 (nuclear receptor subfamily 4, group A, member 1): PMID:24722447
- Tmem67 (transmembrane protein 67): PMID:30705305; PMID:15052665; PMID:11095650

Phenotype: increased kidney weight
greater weight of the organs responsible for urine secretion
Identifier: MP:0003917
Parent terms: is a abnormal kidney weight; is a enlarged kidney
